Organism: Mus musculus
Source: Enrichr library KOMP2 Mouse Phenotypes 2022
Set type: genes associated with a phenotype
Resource: https://www.mousephenotype.org/

Genes (33):
- Bdkrb1 (bradykinin receptor, beta 1)
- Ldb3 (LIM domain binding 3)
- Pdzd8 (PDZ domain containing 8)
- Epg5 (ectopic P-granules 5 autophagy tethering factor)
- Morc3 (microrchidia 3)
- Daam2 (dishevelled associated activator of morphogenesis 2)
- Smoc1 (SPARC related modular calcium binding 1)
- Abce1 (ATP-binding cassette, sub-family E member 1)
- Sun2 (Sad1 and UNC84 domain containing 2)
- Mapkapk2 (MAP kinase-activated protein kinase 2)
- Klhl29 (kelch-like 29)
- Tnip1 (TNFAIP3 interacting protein 1)
- Bcl2l11 (BCL2 like 11)
- Pts (6-pyruvoyl-tetrahydropterin synthase)
- Stat1 (signal transducer and activator of transcription 1)
- Ahnak (AHNAK nucleoprotein)
- Col1a2 (collagen, type I, alpha 2)
- Bscl2 (BSCL2 lipid droplet biogenesis associated, seipin)
- Mmrn1 (multimerin 1)
- Txlna (taxilin alpha)
- Etv6 (ets variant 6)
- Slc28a3 (solute carrier family 28 (sodium-coupled nucleoside transporter), member 3)
- Cib1 (calcium and integrin binding 1)
- Trim39 (tripartite motif-containing 39)
- Il2ra (interleukin 2 receptor, alpha chain)
- Eif1ad (eukaryotic translation initiation factor 1A domain containing)
- Col4a5 (collagen, type IV, alpha 5)
- Tnfrsf1a (tumor necrosis factor receptor superfamily, member 1a)
- Rnd3 (Rho family GTPase 3)
- Col4a3 (collagen, type IV, alpha 3)
- Nodal (nodal growth differentiation factor)
- Rnf10 (ring finger protein 10)
- Ikzf5 (IKAROS family zinc finger 5)

Gene list: Increased Large Unstained Cell Number (MP:0012362)
